Signature: Prostate_Anderson06_93genes
Species: Homo sapiens
Database: GeneSigDB
Description: Table 2 Genes that are uniquely 42-fold downregulated on either day 1 or 3 in G3139-treated PC3 cells
Tissue: Prostate
Study organism: Human
Platform: Agilent_Human1Av2
Source paper: PMID 16195754, table21

Genes (66):
UBE3B CCNG2 ASB9 INSIG1 H4C13 ADARB1 ADAT1 FOXA2 ACTR1A NME7 CASP6 TCF7L2 TRIM2 DNAH7 HMGN2 GPR4 GSTK1 PRORP MMP1 DUSP6 SSPN PRKAG2 HIPK2 LSM7 SDC1
RNF24 MAP2K6 HSD17B2 DNM2 ANKRD22 ANTXR2 BAG3 NPY1R HLCS GPSM2 MSI2 HOXB13 BIVM KCNMB4 LMNB1 AGR2 NEFL EYA4 LOXL1 ETV4 F2R ANP32CP RFC5 FZD4 SORT1
CTNNBL1 PSD3 SNTB2 KCNN4 COL13A1 H1-0 SPAG7 ACOX2 DZIP3 PLA2G7 AUH NOX5 SEPTIN6 ALDH7A1 TCEA3 PITPNC1
